Organism: Macaca mulatta
Source: Gene Ontology annotations
Aspect: biological process
Evidence codes: IEA electronic annotation

Genes annotated directly (1):
- TMED10 (transmembrane p24 trafficking protein 10): involved in, IEA

GO term: protein localization to ERGIC
A process in which a protein is transported to, or maintained in, a location within the endoplasmic reticulum-Golgi intermediate compartment (ERGIC).
Identifier: GO:0106272
Parent terms: is a protein localization to Golgi apparatus
